Organism: Homo sapiens
Source: Enrichr library PFOCR Pathways 2023
Set type: genes read from a pathway figure of a published paper
Resource: https://pfocr.wikipathways.org/

Genes (12):
SMAD4, MTOR, DAB2, SP1, ING2, CCN2, SMAD3, TFE3, SKI, SP3, FOXH1, RUNX2

Gene list: PMC4367189 F2
Study: PMC4367189
